mRNA Processing
Homo sapiens, miEAA, miRPathDB WikiPathways mature

microRNAs (61):
- hsa-let-7b-5p
- hsa-let-7d-3p
- hsa-miR-1-3p
- hsa-miR-1296-5p
- hsa-miR-149-5p
- hsa-miR-1537-5p
- hsa-miR-15b-5p
- hsa-miR-183-3p
- hsa-miR-1908-3p
- hsa-miR-193b-3p
- hsa-miR-195-5p
- hsa-miR-218-5p
- hsa-miR-221-3p
- hsa-miR-3064-3p
- hsa-miR-3064-5p
- hsa-miR-30a-5p
- hsa-miR-30c-5p
- hsa-miR-3161
- hsa-miR-3162-5p
- hsa-miR-324-5p
- hsa-miR-342-5p
- hsa-miR-3689a-5p
- hsa-miR-3689b-5p
- hsa-miR-3689e
- hsa-miR-3689f
- hsa-miR-376a-2-5p
- hsa-miR-376a-5p
- hsa-miR-378a-3p
- hsa-miR-4261
- hsa-miR-4432
- hsa-miR-450a-5p
- hsa-miR-4641
- hsa-miR-4720-3p
- hsa-miR-4738-5p
- hsa-miR-4743-5p
- hsa-miR-4759
- hsa-miR-4767
- hsa-miR-484
- hsa-miR-485-3p
- hsa-miR-499a-3p
- hsa-miR-499b-3p
- hsa-miR-5008-3p
- hsa-miR-548q
- hsa-miR-5572
- hsa-miR-597-3p
- hsa-miR-6080
- hsa-miR-615-3p
- hsa-miR-649
- hsa-miR-6504-5p
- hsa-miR-6737-3p
- hsa-miR-6744-5p
- hsa-miR-6757-5p
- hsa-miR-6800-5p
- hsa-miR-6831-3p
- hsa-miR-6881-5p
- hsa-miR-6889-3p
- hsa-miR-7157-3p
- hsa-miR-92a-3p
- hsa-miR-942-3p
- hsa-miR-99a-3p
- hsa-miR-99b-3p
